Phenotype: Ependymoma
Species: Homo sapiens
Database: Human Phenotype Ontology gene annotations
Description: The presence of an ependymoma of the central nervous system.
Identifier: HP:0002888
Parent terms: is a Glioma

Genes with this phenotype in their diseases (17):
- APC (APC regulator of Wnt signaling pathway): Familial adenomatous polyposis (ORPHA:733, very rare)
- CDKN1B (cyclin dependent kinase inhibitor 1B): Multiple endocrine neoplasia type 1 (ORPHA:652, very rare)
- CDKN2A (cyclin dependent kinase inhibitor 2A): Li-Fraumeni syndrome (ORPHA:524, occasional)
- CDKN2B (cyclin dependent kinase inhibitor 2B): Multiple endocrine neoplasia type 1 (ORPHA:652, very rare)
- CHEK2 (checkpoint kinase 2): Li-Fraumeni syndrome (ORPHA:524, occasional)
- ERBB2 (erb-b2 receptor tyrosine kinase 2): glioma susceptibility 1 (OMIM:137800)
- IDH1 (isocitrate dehydrogenase (NADP(+)) 1): glioma susceptibility 1 (OMIM:137800)
- IFNG (interferon gamma): tuberous sclerosis 2 (OMIM:613254)
- MDM2 (MDM2 proto-oncogene): Li-Fraumeni syndrome (ORPHA:524, occasional)
- MEN1 (menin 1): Multiple endocrine neoplasia type 1 (ORPHA:652, very rare)
- MLH1 (mutL homolog 1): mismatch repair cancer syndrome 1 (OMIM:276300)
- NF2 (NF2, moesin-ezrin-radixin like (MERLIN) tumor suppressor): Full NF2-related schwannomatosis (ORPHA:637, occasional); NF2-related schwannomatosis (OMIM:101000, 10/294)
- SETBP1 (SET binding protein 1): Schinzel-Giedion syndrome (ORPHA:798, very rare)
- TP53 (tumor protein p53): glioma susceptibility 1 (OMIM:137800); Li-Fraumeni syndrome (ORPHA:524, occasional)
- TSC1 (TSC complex subunit 1): tuberous sclerosis 1 (OMIM:191100)
- TSC2 (TSC complex subunit 2): tuberous sclerosis 2 (OMIM:613254)
- ZFTA (zinc finger translocation associated): Ependymoma (ORPHA:251636, obligate)
